Relations of Homo sapiens PTGR1 in curated interaction databases, through Pathway Commons

PTGR1 interacts with ABAT (BioGRID) [PMID 35831314]; ABCC6 (BioGRID) [PMID 29704455]; ADH5 (BioGRID) [PMID 26344197]; ADK (BioGRID) [PMID 26344197]; AGR2 (BioGRID) [PMID 31436131]; AKR1A1 (BioGRID) [PMID 26344197]; ANXA1 (BioGRID) [PMID 35831314]; ASS1 (BioGRID) [PMID 26344197, 35831314]; ATP6V1A (BioGRID) [PMID 22939629]; BRD4 (BioGRID) [PMID 32416067]; CFL1 (BioGRID) [PMID 26344197]; CMBL (BioGRID) [PMID 35831314]; CRYZ (BioGRID) [PMID 35831314]; CUL4A (BioGRID) [PMID 32235678]; ENG (IntAct/BioGRID) [PMID 31540324]; FBP1 (BioGRID) [PMID 32041737]; FH (BioGRID) [PMID 26344197]; FSCN1 (BioGRID) [PMID 31298480]; GOT1 (BioGRID) [PMID 26344197]; GOT2 (BioGRID) [PMID 26344197]; GPI (BioGRID) [PMID 35831314]; HINT1 (BioGRID) [PMID 26344197]; HSPA1A (BioGRID) [PMID 32687490]; HSPA1B (BioGRID) [PMID 32687490]; HSPA7 (BioGRID) [PMID 32687490].
PTGR1 interacts with HSPA8 (BioGRID) [PMID 32687490]; JPH3 (IntAct) [PMID 32814053]; NQO1 (BioGRID) [PMID 35831314]; OBI1 (IntAct) [PMID 31413325]; PARK7 (BioGRID) [PMID 35831314]; PEBP1 (BioGRID) [PMID 22939629]; PIR (BioGRID) [PMID 35831314]; PRDX5 (BioGRID) [PMID 22939629]; PRDX6 (BioGRID) [PMID 26344197]; PRKN (BioGRID) [PMID 35256949]; SELENBP1 (BioGRID) [PMID 35831314]; SRRT (BioGRID) [PMID 33961781]; TKFC (BioGRID) [PMID 35831314]; TPI1 (BioGRID) [PMID 35831314]; TPT1 (BioGRID) [PMID 28846114]; TRIM67 (BioGRID) [PMID 36215168]; ZNF687 (IntAct/BioGRID) [PMID 26496610]; ZRANB1 (BioGRID) [PMID 35944360].